Dermatomyositis
Homo sapiens, Comparative Toxicogenomics Database

Identifier: MESH:D003882

Marker or mechanism genes (6):
- C9 (complement C9): PMID 11359403
- C2 (complement C2): PMID 3501473
- IL1B (interleukin 1 beta): PMID 19035492
- TNF (tumor necrosis factor): PMID 19035492
- HLA-B (major histocompatibility complex, class I, B): PMID 3501473
- IL1A (interleukin 1 alpha): PMID 19035492
